polynucleotide 5'-hydroxyl-kinase activity
Sus scrofa, Gene Ontology annotations

Catalysis of the reaction: NTP + 5'-dephosphopolynucleotide = NDP + 5'-phosphopolynucleotide. The polynucleotide may be DNA or RNA.

Identifier: GO:0051731
Synonyms: 5'-dephosphopolynucleotide kinase activity; 5'-hydroxyl polynucleotide kinase activity; polynucleotide 5'-hydroxy-kinase activity; polynucleotide 5'-hydroxyl kinase (phosphorylating) activity
Parent terms: is a phosphotransferase activity, alcohol group as acceptor; is a nucleobase-containing compound kinase activity
Child terms with annotated genes: ATP-dependent polynucleotide 5'-hydroxyl-kinase activity (4)
Aspect: molecular function
Evidence codes: IBA biological aspect of ancestor; IEA electronic annotation

Genes annotated directly (2):
- CLP1 (cleavage factor polyribonucleotide kinase subunit 1): enables, IEA; IBA
- NOL9 (nucleolar protein 9): enables, IEA; IBA

Further genes annotated to more specific terms (2):
- N4BP2 (NEDD4 binding protein 2)
- PNKP (polynucleotide kinase 3'-phosphatase)
